# spontaneous synaptic transmission (GO:0098814)

Organism: Homo sapiens
Source: miEAA, GO Annotations indirect mature

microRNAs (17):
hsa-miR-105-3p hsa-miR-1236-3p hsa-miR-130b-5p hsa-miR-1915-3p hsa-miR-193b-3p hsa-miR-340-3p hsa-miR-3918 hsa-miR-4685-5p hsa-miR-4753-3p hsa-miR-6515-3p hsa-miR-6764-5p hsa-miR-6819-3p hsa-miR-6827-3p hsa-miR-6837-5p hsa-miR-6877-3p hsa-miR-7109-3p hsa-miR-7977
